Organism: Mus musculus
Source: Alliance of Genome Resources disease annotations
Evidence codes: IEA electronic annotation; TAS traceable author statement

Associated genes (1):
- Enam (enamelin): implicated, TAS (Enam<Rgsc395>) PMID:15649948; TAS (Enam<Rgsc514>) PMID:15649948; TAS (Enam<Rgsc521>) PMID:15649948; 1 more | implicated via orthology, IEA based on ENAM (Hsa)

Disease: amelogenesis imperfecta type 1B
An amelogenesis imperfecta that has material basis in heterozygous mutation in the enamelin gene (ENAM) on chromosome 4q13.
Identifier: DOID:0110052
Synonyms: AI1B; AIH2; amelogenesis imperfecta type IB; hereditary localized enamel hypoplasia; hypoplastic local amelogenesis imperfecta, autosomal dominant
Parent terms: is a autosomal dominant disease; is a amelogenesis imperfecta
